Organism: Homo sapiens
Source: Harmonizome dataset TISSUES Text-mining Tissue Protein Expression Evidence Scores (part 2 of 2)
Set type: tissue
Association: protein-tissue associations from automated text-mining of biomedical literature
Measurement: association by text-mining

Genes, continued:
GABRE, RPL7A, LAPTM4B, ABCB6, NRF1, AMHR2, HNRNPD, CYP2C19, MAGEA12, POLL, CAMP, CDC42EP4, RPS18P12, EIF3K, KAT5, NR2F1, IRS4, UAP1L1, PRSS23, LAMB3, KIAA1671, ELL, AJUBA, PIP4K2A, ERCC5,
CD5, GGA3, RPS18, SCGB3A2, RFC2, MAP3K11, CT55, LIPE, KIF1C, PPP2R1A, SEMA4D, ALG9, ELK1, LDHB, TSPAN12, KCNK7, CRY2, HSPH1, NTRK3, TP53BP2, CD80, DAP, SLC39A3, FAU, LMNB1,
GSDMB, APOA1, CCL21, ATP7A, ABCG1, CYB5A, NRP2, CLDN8, MTR, RABAC1, TFPI2, SMAD5, HSPB8, STK3, DHH, IGHG3, SAYSD1, TMEM184B, APPBP2, EIF6, GAS8-AS1, IGFL4, DMAC1, UBE2D2, USP1,
SIRT6, FKBP5, IL2RA, PPIB, KIF2C, KRT6A, KCTD1, RHNO1, CD276, SFRP5, TRIM16, FOSL2, POLK, GSTM3, PIWIL2, GPRC5A, TLK1, ARID1B, TXN2, IGHG1, BMF, PKIB, CBX2, IHH, PAOX,
BANF1, LSM1, GNRH2, SPRR1A, LMO4, HERC4, NDST1, MYLK, EPB41L3, ESRRB, PLD1, MTG1, LDAH, FNDC3B, PSME3, GPRASP1, DOCK4, ARHGAP32, ERBIN, MAZ, GOLPH3, PC, TACC3, DEK, NECTIN4,
MAGEA1, MAP1LC3A, HES5, LPIN1, ESRP1, SRP72, CANX, KLRK1, FAM13C, MRM1, ROCK1, DLL1, NUDT1, CAPRIN1, CAV2, KIF4A, PNMA2, SRPK1, DSC3, NDUFB9, MCM8, ZNHIT6, PRRG3, STEAP1, CTBP2,
TAFA1, AHSG, FLOT2, TLE3, SRRM2, WNT2B, WDFY2, NES, ELOC, TRIP10, EFNA5, ADIPOR2, MRPS23, COL4A2, CDK5, IKBKG, PPP6C, MAGED1, DEDD, PPM1H, BCHE, ANP32A, TRIM29, NEFL, KLK7,
RAB27B, KLF6, MPZL2, NFKB2, H3-5, DALRD3, NRIP3, MROH8, LMNA, CPD, DBT, YPEL2, SQLE, OLA1, CDKN2C, MSH3, UFSP2, CYP2W1, UCA1, GNB1, MMP15, SLCO1B3, ZMYND10, LAMP1, CTNNAL1,
ABRAXAS1, PRAF2, KCNJ3, ITGB7, POLR2H, COL12A1, TNFRSF21, TCN2, PAK4, PSMC3IP, EPG5, ARRB2, DNAJA1, PPP3CC, WRN, UGT8, NDUFS4, BEX4, PARD6B, MYCN, ROCK2, MAML2, FZD10, GALNT3, TIMELESS,
MBD2, CS, RBX1, DERL1, VCAN, MUC16, IGF2-AS, DNAPTP3, XRCC4, APP, PIAS1, YBX3, ABL1, MCF2, ICMT, FAM124B, GGA1, FRAT2, SERPINE2, NR1H4, RIC1, SGTA, ERVW-1, ALG8, CTLA4,
RARG, CNOT7, USP5, TPD52L1, FGF19, PAWR, RASSF5, STARD8, ELOVL2, ARRDC3, CLEC10A, ARF3, ATRIP, SELENOF, GAS2, CKS1B, ABCA1, PPP1R18, CYCS, NHERF2, EVL, LAMB1, SMURF2, HEXIM1, FHL1,
SREBF2, NEU2, CDCA7, CITED1, ST6GAL1, TUBB2A, IGLV3-9, TATDN1, TRAF6, PPIF, SLC7A11, AVP, PITPNM3, SLPI, SIN3A, L3MBTL4, NGDN, SLC28A1, NR5A1, GGT6, EIF4B, RABL3, PGM5, VLDLR, UQCRFS1,
SF3B1, PIP4K2B, ADA, ATP7B, PIK3C2B, PPEF1, SETD7, CFL1, STEEP1, TRMT2A, LPAR2, DHODH, ETNK1, CDKN2D, G3BP2, CDIPT, PRKD3, MARS1, RPRM, EYA3, WNT9B, KNL1, MAP4K5, FARP1, LHX2,
GGTLC1, ZNF311, CD163, TIE1, TGFBR3, SRARP, PFKFB4, GABARAP, TAS2R20, EXOSC6, H2BC17, FAIM2, ANKRD12, CFTR, KLHDC7B, CSF2RB, AIRIM, LAMTOR3, NECAP2, SACK1B, CALML5, SLC39A10, P4HA2, USP32, SIDT1,
SKOR2, UQCRC2, MMP27, H2AC6, KCNJ5, THBS3, SMS, CAPN11, UTP20, HECW1, ZNF146, FGD6, LTBP4, ANAPC4, GPN3, RUNDC3B, CWC25, TASP1, ATP5PO, SLC39A9, KLF8, ATP6V1C1, GABARAPL1, GFPT2, KRT72,
PLEKHA8, MCL1, ZC3HAV1L, SYAP1, CFAP53, H1-6, SMYD4, ELAPOR1, FGFBP2, SACK1C, SACK1E, SIPA1L1, ACSL4, SACK1D, RRP1B, MAGED4B, MAGED4, TMX1, LDB3, STX8, UBA1, H1-3, NUS1, FBXL14, ARV1,
SOCS7, TAFA4, MTTP, TAS2R10, PHF20L1, GTF2F2, ST3GAL6, PSMD11, KIFC1, SMARCD3, CBR4, MT1H, URI1, RFC3, CSNK1A1, AMMECR1, TMEM37, ANKRD46, ARSB, NDUFS3, CASD1, ARHGAP31, P4HA1, RBP2, MNAT1,
TMEM65, MTO1, ZNF668, WASH6P, PLEKHG6, GDI2, CLDN20, RIN1, KCNJ12, TIMM23B, TIMM50, MYOF, SERPINA3, PEAK1, MAP3K3, GAB1, TCEA1, ARFGAP2, PFKFB3, ARK2C, LRRC49, THAP10, PSMB6, NPEPL1, SIPA1,
HILPDA, H1-2, MAP1LC3B2, FTSJ1, CAAP1, ARHGAP8, CTHRC1, GALNT17, CAMK2G, TMEM132D, ARIH1, VRK1, TMEM45A, MED14, NENF, PMAIP1, TCIM, LPAR3, ADGRF5, PKD1L1, CEMIP, ERRFI1, ZMYM4, CYFIP2, GREM1,
RADIL, ZC3HC1, CDK15, AKAP4, GPS2, FLOT1, CPA2, TSPAN5, FBXO22, TGM7, GPATCH2, PLA2G4B, JMJD7-PLA2G4B, S1PR4, LTBP3, SPRING1, TMCO4, SLC39A11, EPB41L5, PLEKHF1, C19orf12, MED4, NOA1, LTBP2, DAPK2,
TDRD6, PHF3, SLTM, INSIG2, SH2D3C, SPMAP2, POP4, MED24, FNBP1, ESRP2, SRGAP2, PSAT1, RSPO2, RNF152, ZC3H10, FBXO39, TUG1, REST, SNIP1, GDF2, TYW2, MICU1, MRPL32, ITGB3BP, RNF123,
KCNN3, FBXO10, RHOU, AHCY, MT1X, HLF, TRAPPC2L, RASGRP3, PCNT, ELOB, ZNF143, RXRB, CBX6, SNX24, MCF2L, MTMR11, SEPTIN11, STK26, RPLP2, KCNK5, MAGI1, CPSF7, KBTBD7, CACYBP, TLE4,
SLC25A6, MNDA, FAM3C, DHPS, ZNF347, NNMT, SLC29A3, NDUFB10, PTPN18, TMEM134, TENT5A, PTH1R, SMPD4, GALNT6, HEPACAM, SRSF11, TIMM23, AEBP1, ALG6, SAMTOR, C15orf32, RAPGEF1, LGALS7B, MKNK1, RASIP1,
ANKRD42, SLC9A7, TAOK1, PSMB7, MKNK2, HAS3, SETD6, ARID3B, RBFOX2, TAB1, FBXL17, TSC22D1, ZNFX1, ATP6V0E1, IGSF11, CDC45, MYBBP1A, DEAF1, LUC7L, TBXT, NOC2L, EHF, PHLDA3, TINF2, IBTK,
CLCN3, BTG1, TPK1, BRD4, ATP5PF, FAM133A, CBX7, METTL9, RTKN, BNIPL, NR1H3, CAMKK2, RASGRP4, PIK3IP1, BMX, NAP1L4, GPR161, MAF1, PDCD5, RCN2, RPA1, C6orf62, TRIO, FADS1, ARHGEF25,
TRAIP, SNX33, ENOX2, TMEM11, CTPS2, TFG, FMNL3, NOP53, LMO2, STK4, FXYD5, RGS16, COL3A1, PTPN23, ATAD3B, SLC2A13, LRRC59, CPEB4, SRGAP1, SLC30A9, NPY5R, STX2, TM6SF1, DHRS4, SAA2,
MT1A, AASDHPPT, OVOL2, PFN2, NDUFA1, MAPK15, PPM1L, NANOS1, GPAT2, SLC25A33, UCK1, RPS21, UCKL1, PARG, TRPM6, PFN4, POLR3B, TOPORS, GIGYF1, DSEL, MTUS2, ACTR1A, UCK2, RNF5, HOXA7,
CDKN2AIP, TSEN2, MESD, F2RL1, CD74, NRARP, CSRP1, WNT8B, PPP1R15A, RBMS1, H2AC13, H2AC15, NAV3, SLC8B1, MAP2K5, ITGAV, SMARCC1, CEP55, ADK, PLSCR2, RNMT, PIAS4, DLG5, GALNT1, USP19,
TGM3, FGF17, S100A12, RIC8A, B4GALT4, MAGEE1, CHKB, BMPR1B, KRT6B, ALX4, GPC2, PLEKHG5, APBA1, PATJ, INTS1, XAF1, GPRC6A, MERTK, HID1, SOWAHC, PSMA5, SRGAP3, AMFR, NDUFC2, VASH2,
SLC27A6, CCBE1, SULT1C4, RFLNB, SNX9, IFI16, STYK1, MAT1A, ATP1A1-AS1, BMPR2, PSPH, IFI30, TNS3, SENP5, TGOLN2, HS3ST1, ITGA3, MGAT4B, INSL3, PIBF1, SERTAD3, CDSN, MMP24, TNFRSF10C, ALG12,
GLDC, ARHGAP44, ITPKA, USP6, CNOT9, H1-0, PDLIM1, TMPRSS6, CENPH, NPM3, ONECUT2, BIRC7, PRP4K, ODAM, COL8A1, PHF19, GPR176, KMT5B, LTB4R2, SOCS6, NKD1, KCNQ3, RAP2B, RAB1B, SAR1A,
FBRS, MTX2, WIPF1, NKRF, RGL4, NID1, SRD5A1, SORBS2, ARHGEF11, NISCH, SLC25A5, DDIT4L, TMBIM4, SUPT4H1, TJP3, CXCR3, IL22RA1, CHST11, H2BC6, H2BC10, EIF2AK1, OGDHL, IRF2, CAVIN1, PLPP2,
PSMC5, H2BC8, LGR4, CDKL3, LRRC26, CHMP1A, SNRPE, TSPAN2, TRIP6, FPGS, CNOT12, RPL27, FASTKD2, TAGLN2, FOXP4, RBM38, RAB11FIP1, KCNQ2, SLCO5A1, RPS6KA2, TAX1BP1, PRMT3, SKIL, PRSS8, CRIPAK,
MIR15B, PLA2G4A, ITGB5, GCDH, TLN2, NAA15, PES1, OPRD1, RSU1, TAF6, IFNA13, MAST2, KSR2, SPANXB1, TM9SF3, ADGRG2, PDIA6, RAP1GAP, NAA10, TBC1D5, PPP1R9B, LOXL3, CYP2F1, OBSCN, CMC1,
ARFGEF3, DUSP10, PRSS21, SEC62, MAT2A, NUP133, CALD1, KIF2A, DEPTOR, EEF1B2, WDR74, BPI, MAP3K4, FRS2, CLCN1, ICAM4, KCNJ2, KSR1, NET1, BRAP, TSC1, PFDN4, WNT11, NCBP1, STIM1,
CAPN9, ABI3, RNPEP, TRPM8, TDH, ARTN, CAND2, MUC21, TYRP1, SLC6A6, SELENOH, SKAP1, KCNH2, ANO10, SPINT2, SMG1, ARF1, ABCC8, S1PR3, DDX3X, STOML2, MIR130B, ABHD17A, ABHD17AP1, LTBP1,
WASL, HRNR, LCTL, GALP, SLC15A3, WTIP, STX6, PTPN9, MPI, ACVR1C, UNC13B, ANLN, SCYL3, CLCN2, SERPIND1, TST, WNK2, BLOC1S4, SH3YL1, CAPG, EIF5A, ICAM5, EFL1, CCT2, LY75,
EMP3, FAM120A, ORM1, PCBP2, STN1, INSL4, PCDHB10, ACVR1, HERC1, RASL10B, PLEC, EIF2AK2, ALG11, SNX15, DDR2, MEMO1, ATP11A, CYP20A1, ADAMTS17, TIMM10, SENP1, RFK, DBI, ACTA2, AHNAK,
COL14A1, CD177, PIK3R6, NAB2, CXCL16, RNF40, MPC1, TDG, ZBTB14, CLN3, MYLK3, SPRR2A, PCSK7, CYP4V2, ST8SIA5, PRDM1, CTPS1, RPS4X, ST3GAL4, OGA, PAQR5, RPL41, LDB1, PSMC1, CAND1,
ITPR3, NARS1, SIVA1, BORA, ATP5F1C, BLCAP, PLA2G4C, KLHL18, PI16, SAR1B, RAB23, HSD17B14, RFC5, PRMT7, RPA2, CDK11A, SLC19A2, TRIB3, SV2C, PNPLA2, MAML1, IGSF5, TRIM22, BMP1, DLX2,
HERPUD1, FABP6, FES, CACNA1B, SLC6A20, RPS17, CPAP, TPCN1, YAF2, LNX1, ACVR2A, CCL26, QTRT1, IGFBPL1, PHLPP2, PRKCQ, XRCC5, VAMP3, GLUD2, SERTAD1, TOMM40, WWC1, CELF1, FZD1, CD99,
SUMO1, CUBN, NEU3, EXOC5, PHYH, RFC4, SLC39A7, IL32, WNT9A, NPBWR2, OSBPL8, KIF1A, RPL9, UPB1, SNAI3, GJB5, PRPS1L1, SAV1, CSPP1, HOXA13, SHC2, REV3L, H2AC16, SLCO4A1, RBBP6,
RGS17, PPP2R3A, VDAC2, THBD, BCL2A1, MGAT3, MYOCD, CARS1, PACSIN3, PRKAR2B, PANX3, DCP2, SP6, PIH1D1, TTL, WIPI1, YEATS4, LAMA3, NEK1, ATG4C, PKP4, PRKCI, SLC25A14, SLC39A5, PDLIM3,
CNOT8, KLF17, CTH, ITIH2, ASAP1, STMN3, CEP162, CNKSR3, CCDC170, HELLS, LPP, BDP1, TRIM27, GSDMA, BAG3, ELOVL6, DEFA5, DCTD, SNPH, COX8A, GCNT1, FN3K, CERS5, DLG3, TNFRSF6B,
ACTR2, BARX2, PHLDA2, CST9, GLUD1, DYNC1I2, CDKL1, YPEL1, CPEB2, OSR2, RTN4RL2, APRT, GPR4, TAF1L, ARHGEF19, H1-4, PMM1, HMMR, CTSZ, ABHD14A, PTP4A2, DLL3, LPA, WAS, SOX18,
AZU1, APOB, LRRC38, GGCT, TMEM115, MT3, EYA2, ANO6, MME, ISLR, TMEM70, CDC14A, LTA, OR10T2, NRDC, SENP7, PRICKLE2, CUEDC2, EMP2, SRSF6, C6orf52, SENP6, ZNF14, GALNS, CX3CR1,
HSD3B2, GPR68, GRK4, NAGA, CSGALNACT1, EMILIN2, NDC80, CA10, CYLD, FBXO41, ALX1, SOCS1, RPL13A, PRKACB, MPP2, C12orf57, OXSM, FASTKD4, TREM1, APOC3, CCDC57, ARGFX, IGLV2-14, NMRK1, CFB,
ELOVL5, SLC31A2, PRODH, GOT1L1, UGDH, MON1B, DGUOK, HES1, CIMIP1, HNRNPF, SLC37A1, C2CD5, GNAQ, PVALB, TRAF2, GPR132, LPAR4, SLC67A1, COL4A1, ITGA1, SCPEP1, CCNQ, PTPRK, COX7C, ABCA7,
OR4F29, ATP12A, FUCA2, S100A10, ATP4A, PLEKHO1, AGPAT5, CCDC12, TBX18, MIER3, SNAP23, PARVA, PPP3CB, PFKP, HOXD1, HMGB2, ENTPD2, RECQL4, KCNQ1, IMMP2L, CPNE3, RPL22L1, HMGB3, MADCAM1, SLC2A14,
JAG2, CMKLR2, CTNNA3, GTF2I, CUL7, LBP, TPGS2, SPATA21, TMEM165, CAMKK1, SLC15A2, PRKCSH, GPX7, GDPD1, NELFA, GET3, RPL34, STX1A, TACSTD2, SOSTDC1, PFKL, CCDC80, SULT1A3, PNPT1, PDIA3,
S100A11, PIGY, KLHL2, HNRNPH1, DCT, IDS, C8A, ADH6, CDC16, ST6GALNAC4, KRT2, VDAC1, HAX1, FUT3, RGS19, TAF8, IRF7, TOX, SAG, XCL2, CHST7, ABRA, PTGFRN, SKI, SLC27A1,
SELENOV, FUT1, PAK2, PTP4A1, SMC4, EBNA1BP2, ARHGAP33, CENPC, PURA, CYP4F3, PTPRA, ARHGAP4, GAPDHS, RASSF6, NOS1, GNPDA1, SUPT5H, OR5AC2, PNRC2, KCNG1, RHO, KCNJ11, TRIM17, GAB3, BLM,
TSPAN13, C1QTNF1, CHST5, FOXL2, ADD1, PRPS2, APEH, MYH4, ENTPD5, SPG7, BMP5, DAOA, CLPS, BTK, NIT2, GLT6D1, GOLPH3L, ZNF157, OGFR, GGT5, AIF1L, PGAM1, UCP1, RASSF9, NOAZFP,
GGT7, DPP9, CFHR2, HAGH, CYYR1, SWAP70, TNS2, RAD23B, AMIGO2, NCSTN, COQ7, S100Z, MRPL41, B3GALT5, CCR2, SNAPC1, NUP98, ATF7, UTY, IFNAR2, CPLX1, PAQR9, GABPA, CCL28, PAX9,
RAMP3, ENPP3, RNF126, KIF5A, MITF, SLC19A3, PRPS1, AMPD3, DIO3, PPAT, DNTTIP2, LMO1, HEPACAM2, CIITA, PIWIL1, NEK4, PRKD2, SERPINB4, SLC7A1, SSX2IP, SGTB, KIF24, TPCN2, PPM1F, TRIM38,
CALY, CNN3, NEO1, DPP8, FLAD1, CAMK1D, ENGASE, MPST, BLMH, PDHA2, MICA, HTRA1, SSH1, NPBWR1, GABBR1, NUDT2, KNG1, PSTK, CRIP1, TSGA10, MAP3K10, PDLIM2, PER3, BCDIN3D, AGO4,
MFF, ARPC2, ANAPC2, DCC, DCLRE1C, BACE2, GRIN2A, SMOC2, NEXN, CD3D, MKKS, MTFMT, HIF1AN, TMEFF2, MT-ATP8, BCL2L14, ARG1, RBMY1F, ATF5, OR6C3, ATP1A4, CD63, PAG1, HERC2, CTNNA1,
RYBP, GGTA1P, SIGLEC7, EHMT2, GPAA1, RSPO3, CREBZF, SCO1, PYCARD, GUK1, INVS, MCRS1, E4F1, ZFP36, LAX1, PMEL, SRM, ZFP42, NPY4R, CENPA, BBS9, OPA1, IL13, MAPK11, PAPSS1,
P2RY6, PYCR1, HEY2, POU6F2, EIPR1, TBL1X, KRT1, TFDP3, RPL22, AMPD2, H2AZ1, CCN3, PMEPA1, GOLGA3, C2CD2L, PNMA6A, RNASET2, FZR1, ST6GALNAC3, LHFPL6, LSM7, FAM131C, FIBP, GPT2, STAP2,
CISD2, PGLYRP1, NFX1, FST, ATP2B3, OAZ2, CXCR6, LAPTM4A, ASCC3, CYP2U1, PJA1, TM2D1, H1-5, FCAR, INPP5A, LRRK2, SESN1, HPD, INSL6, RHOC, PCP4, CENPB, HNRNPM, INPPL1, CRYGN,
HLA-DRB1, CARNS1, NOX4, PTPRM, WASH7P, GPR148, FDFT1, RAB40B, PAQR6, EIF2AK4, SLC27A3, PPP1R1B, WASHC1, GHDC, KCNA2, PSMD9, ADSS2, DUSP22, H1-1, CRADD, LAMP2, UHRF2, DYNLT1, EIF4E2, LDHAL6A,
TOMM20, NAP1L1, NAA11, VIPR1, MMEL1, GRK3, ZNF711, ACOT13, DSC2, FZD7, ARGLU1, G0S2, CEACAM16, PDGFC, TOP1MT, P2RY2, MAPKAPK2, MYO3B, CSNK2B, TPO, NPY1R, ECE1, MREG, ROCK1P1, AMT,
CHPF2, TOMM70, UTP25, SLC16A13, ENHO, MPPED2, ARL8A, KHDRBS3, TBL1Y, SLC28A2, ARSA, DHX15, ELF1, AMOT, SUGP1, MUS81, NSMF, ARRDC4, MECR, S1PR2, PRKCH, ITGA4, EGLN1, MAN2C1, PSAP,
KIF21A, ODF4, MT1F, KCNA5, GAS7, PLCB1, PHRF1, TIMP4, ZBTB4, GJB6, NOCT, SLC35F4, AMPD1, SULT1A4, ADAMTS1, GCNT4, PDS5A, SAP30, SLC34A2, DHDH, ANGPTL2, MTBP, GM2A, PKMYT1, TEN1,
TAS2R38, AVPR1B, EPS8, AGPS, CCNL1, ADGRE5, IDI1, DNASE2, CDCA3, BRSK1, POLI, MYL6, KDM7A, MAP9, SELPLG, SETMAR, CSPG5, KIF18A, CHPT1, MTRR, AQP5, CMTM1, KIF20A, DIAPH3, BTN2A1,
RPN2, PF4, PKN3, HOXA3, FERMT1, KDM1B, RALBP1, KCNA1, SLC35F3, TGDS, TDO2, ENPEP, GSTM5, PPBP, EPHA4, ST8SIA6, LYPLA1, ATP1A1, SRCIN1, PAQR8, SIM2, SIL1, MRPL58, TARP, EBF2,
COPB2, S100A1, AAMP, PDYN, NR6A1, OXCT1, SLCO1B1, CHST6, NQO2, CACNA1H, IL4I1, RBMY1J, WNT16, FDXR, WDR1, HVCN1, ACO1, TARS1, PNP, DTL, CDV3, GPAT3, ASRGL1, TNNI2, GCLC,
SLC35D1, CACNB4, ITPR1, DCK, MUC7, LIPI, NBPF1, SHC1, ZWINT, RBM39, BDH1, CYB5R3, POLR2F, SCNN1A, RND3, ARHGEF7, KCNK3, WASF2, CYTH4, NMT1, CR1, ATG4A, PIGT, GABRR2, MAL2,
SLC35F1, TH, IRF2BP2, SPRR1B, HEY1, MMD, OLFM3, CLPTM1, SOX3, SLC35F5, LDHAL6B, LRP1B, KNTC1, CHRM1, EIF2B2, CLDN9, VAV3, PCDH10, ARPP21, PGK2, MED23, LGR5, AK5, ESD, GDE1,
FBXW4, RHOXF2, AOAH, OR1E1, SAMHD1, ATP5IF1, GSTT2, NLK, OTUD7B, FGD4, IL13RA2, OR10K2, USP2, FABP5, TEAD1, SCAP, ELOVL4, SKA3, RDH11, DEDD2, DNAJB6, BAIAP2, DGCR8, CHD7, SPARCL1,
EPRS1, MANF, FAM168A, SETDB1, TYRL, GPR162, PBX2, LIMK2, FAT4, LRP2, GSTT2B, SFMBT1, PACSIN1, KIF15, CBY1, CXCL11, ACACB, MEGF6, PDGFRL, RAB8A, GRIP2, APOA2, ZNF24, PCBP1, IFI27,
CHAC1, STK24, RPAP3, MIRLET7C, DEFB1, ARVCF, PCM1, ALDH3B1, F2R, POLRMT, EIF3CL, ZMYND11, MFN2, ERV3-1, PIGF, NBPF15, OAS1, PADI3, TP53RK, EVA1A, HMGN3, SRPX2, PLA2R1, MAN2B2, PARD3B,
BASP1, RHCG, ATIC, SRI, ULK1, EPHB2, CIMAP1A, CHD2, TRAC, SLC5A8, SLC35D2, INCENP, ECT2, TRIM28, SH3BGRL3, CHPF, PPWD1, MAGT1, OXA1L, KIR2DS4, COL7A1, MANBA, MIR10A, LRP4, TFPT,
BAG5, SUMF2, CRAT, BEX5, DKK4, CD14, AUP1, DGKZ, VRK2, UGP2, NUDT21, NACA, MEFV, FZD5, CHI3L1, CCL13, TAX1BP3, KLB, MZF1, LDLRAD4, DCPS, SRRM1, BTN3A1, VAMP7, TMSB15A,
RTP4, ATG4D, SLC25A1, ASAP3, ERMP1, CNKSR2, GCNT2, MRPS22, PPL, MLNR, NUTM1, FKBP1C, MLYCD, SFI1, GSS, RXFP1, FBLN5, FABP4, ASAH2, PITPNC1, TNFSF12, SENP8, TNIK, MCOLN1, VPS4B,
BLOC1S1, SNRNP70, PDE6H, KAZN, MARCKSL1, RAB1A, PTRH2, CERS1, PHOSPHO2, GRAMD4, PARVB, CHD1, DMRTA1, DHTKD1, P2RY14, ACIN1, TRPC1, HRH4, TIMM9, NABP2, DIO1, HECA, PAQR7, DHRS2, SULT1C3,
MACF1, ANXA10, GTF2B, DNAJB8, TLN1, GJB1, CYP21A2, BAD, ISOC1, SCN4B, ABL2, BCL3, TSHZ1, NOD1, PLET1, MAP3K7, KRT9, RPS15A, DYNLL1, ITGB2, LY6K, ATP23, GLYCAM1, DPY30, NKD2,
ATG13, GSPT2, HSPA9, RDH5, MTM1, CTNNBIP1, FZD9, GSC, SP110, DDX10, EN1, LRP10, IRX2, RNF2, SYNJ2BP, MORC2, TXNL4B, OPN3, USP9X, YTHDC1, SEMA4F, PTPN2, LOXL1, CUTA, NCR3,
TRAF1, ME2, GPT, ZNF76, CNR1, LRRC15, SRP68, ATP2B1, EDA2R, MYCBP, NADK, SLC35F2, KIF9, MARCKS, PIGH, CASK, HOXB4, FSHB, BCL9L

Gene list: breast
The fore or ventral part of the body between the neck and the abdomen. (BRENDA Tissue and Enzyme Source Ontology, BTO_0000149)
